Organism: Homo sapiens
Source: Harmonizome dataset GO Biological Process Annotations 2023
Set type: biological process
Association: gene-biological process associations from curated gene annotations
Measurement: association by literature curation

Genes (7):
- ATG9A (autophagy related 9A)
- ATG9B (autophagy related 9B)
- HEBP2 (heme binding protein 2)
- MT3 (metallothionein 3)
- RIPK1 (receptor interacting serine/threonine kinase 1)
- SLC6A13 (solute carrier family 6 member 13)
- SLC6A6 (solute carrier family 6 member 6)

Gene list: positive regulation of necrotic cell death
Any process that increases the rate, frequency or extent of necrotic cell death. Necrotic cell death is a cell death process that is morphologically characterized by a gain in cell volume (oncosis), swelling of organelles, plasma membrane rupture and subsequent loss of intracellular contents. (Gene Ontology, GO_0010940)
Link: http://amigo.geneontology.org/amigo/term/GO_0010940
